Organism: Homo sapiens
Source: GenCC gene-disease validity submissions

Genes (1):
- POMT2 (protein O-mannosyltransferase 2): strong (autosomal recessive, Genomics England PanelApp); strong (autosomal recessive, Labcorp Genetics (formerly Invitae)) PMID:14699049 PMID:15271988; definitive (autosomal recessive, G2P) PMID:15894594 PMID:16701995

Disease: muscular dystrophy-dystroglycanopathy (congenital with brain and eye anomalies), type A2
Identifier: MONDO:0013154
